microRNA set: UGAGGGA
Species: Homo sapiens
Database: miEAA, miRBase Seed family mature

microRNAs (1):
hsa-miR-6834-5p
